Organism: Homo sapiens
Source: Harmonizome dataset DISEASES Text-mining Gene-Disease Association Evidence Scores 2025
Set type: disease
Association: gene-disease associations from automated text-mining of biomedical literature
Measurement: association by text-mining

Genes (370):
SHBG, AMH, INS, GNRH1, CYP17A1, PRL, CYP21A2, CYP19A1, DENND1A, POMC, CYP11A1, INSR, FSHR, LHCGR, AR, HSD3B2, LEP, IGF1, KISS1, ADIPOQ, HSD3B1, STAR, IGFBP1, SLC2A4, CYP11B1,
IRS1, FSHB, AMHR2, AOPEP, GDF9, TAC3, FBN3, AKR1C3, ESR1, PPARG, CRP, RAB5B, IL6, BMP15, WNT4, DHRS11, TNF, HSD11B2, HSD17B3, GNRHR, ESR2, TOX3, HSD17B1, SRD5A2, THADA,
RETN, CAPN10, SRD5A1, GCG, REN, GHRL, SULT2A1, RETNLB, CRH, KISS1R, NAMPT, AKT1, HSD11B1, TACR3, FOXL2, HOXA10, HSD17B6, FST, RARRES2, INSL3, IL1B, CYP11B2, PDYN, KRR1, NR5A1,
GLP1R, IRS2, SERPINE1, PIK3CB, PIK3CG, PIK3CD, IL18, ALB, PIK3CA, PGR, APOB, IGF2, TGFB1, GPT, ARL14EP, NPY, ITLN1, FTO, TBC1D4, FNDC5, MC2R, MC4R, MTOR, CYB5A, GAPDH,
NR3C1, IGFBP3, APOA1, PAPSS2, FOXO1, CMKLR1, NR3C2, CCL2, SUOX, LHX1, YAP1, PIK3C3, ACTB, IL1A, AGT, ALMS1, AGPAT2, LEPR, PPARGC1A, IGF1R, NEIL2, RHCG, BSCL2, LIPE, MTNR1A,
PRKACA, HSD17B2, SIRT1, HMGA2, TBX6, PRKACG, PRKACB, LPL, AGRP, SERPINA12, LMNA, PYY, H6PD, GATA4, TRH, SRY, ADIPOR2, ADIPOR1, RBP4, DPP4, GPX3, PPARA, GPER1, PON1, IL10,
GPX5, GPX8, GPX2, GPX6, POR, MTNR1B, ACE, GPX7, APLN, PXDN, PXDNL, SREBF1, GHR, STS, NR0B1, SLC5A2, FEM1A, NGF, PLIN1, PAEP, CASP3, EDN1, TPO, LIPC, CTNNB1,
CYB5B, FOXO3, SULT1C3, FEM1C, PTH, WNT9B, BCL2, CXCL8, PLG, HOXA11, WNT7A, PLGRKT, TMPRSS2, SULT1B1, UCP1, SULT1C4, MAPK3, CCK, AKT2, IL22, PPIG, CSH1, TLR4, LIF, SST,
MADD, SULT1E1, HOXA13, CSH2, HMGCR, AKR1C2, DMRT1, FOS, PTGS2, TP53, GHRH, SHOX, LHB, TNXB, ZP4, IL17A, DHRS9, IFNG, NPVF, EGF, BAX, PTEN, NFKB1, FKBP5, LDLR,
UCP2, FIGLA, JUN, MTHFR, CYP1A1, PGRMC1, SERPINA6, FGF21, ERBB4, OXT, TG, WT1, NOBOX, CALB2, CAVIN1, ZNF217, CYP51A1, INHBB, ZP1, LBR, BGLAP, PRLR, PRKAR1A, GREB1L, VCAM1,
CREB1, GATA6, SLC2A2, SORBS1, PTX3, ACE2, AHSG, GPT2, LPA, ANGPTL8, SCARB1, NOS3, SIRT3, GC, PER2, SOX9, CRHR1, STAT3, UNK, MMP9, TCF7L2, WNT5A, KITLG, UGT2B15, SLC2A1,
METRNL, EMX2, PAX2, GIP, ADRA1B, SLCO2A1, BDNF, FKBP4, BMPR1B, NR1H4, PAPSS1, ARMC5, TNFRSF1B, PCNA, RAD50, ALG6, HP, ZMPSTE24, GCK, ANOS1, MEN1, BMP4, RPS6KB1, STK11, FEM1B,
GH1, SOCS3, CIDEC, FGF8, USP34, SPDYE16, INHBA, CCN2, NUCB2, NCOR1, TFAM, FGF9, IGFBP2, ZBTB16, MIGA2, SOD2, FMR1, FBN1, GNAS, PBX1, FABP4, MAPRE1, CYP1B1, MIGA1, ZNF518A,
GH2, GAL, EDN2, NFE2L2, AFP, ADRB2, FGF7, CYP3A4, CD4, ICAM1, CYP3A7, BCLAF3, NR4A1, EPHX1, LOX, PDE8B, RSPO1, CDKAL1, MSTN, KHDRBS3, SMAD4, UCN, BMP6, KLF15, IL4,
SLC5A3, PDE11A, KCNJ11, ZNF423, FGF10, IL2, CARTPT, TLR2, FSBP, SREBF2, AKR1C1, BMPR2, ACTL8, FGF5, FGF18, MMP2, SLC5A9, HNF4A, FGF17, PPARD

Set: Hyperandrogenism
